Organism: Homo sapiens
Source: Enrichr library Rummagene transcription factors
Set type: gene sets mined from supplementary tables of open-access papers
Resource: https://rummagene.com/

Genes (42):
MT2A, IGF2R, ACSM3, TAS2R46, SRRM2, DGKD, TAS2R33, TAS2R20, CAD, ABRAXAS2, NAV1, TAS2R50, SLTM, ZSWIM8, ZNHIT3, ARL4D, TMED6, CCL25, TAS2R31, KIF11, PRDX4, JRKL, DMTN, FAM13C, ZDHHC20,
HOXB5, PAWR, TAS2R30, ROCK1, DHRS7, MT1X, PIGM, TAS2R36, UCKL1, ADAMTSL1, S100A16, ECM1, TAS2R19, TAS2R45, NHSL3, MYO1C, TAS2R43

Gene list: PMC3720655-pone.0069473.s007.pdf-10-E2F5 E2F5
Study: PMC3720655
